TG(22:4(7Z,10Z,13Z,16Z)/22:0/22:5(7Z,10Z,13Z,16Z,19Z))
Homo sapiens, Harmonizome dataset HMDB Metabolites of Enzymes

Link: http://www.hmdb.ca/metabolites/HMDB54691
Set type: metabolite
Association: protein-metabolite associations by manual literature curation
Measurement: association by literature curation

Genes (34):
APOA1, APOA4, APOA5, APOB, APOC3, APOE, CD36, CEL, CES1, CETP, CPT1A, CPT1B, CPT2, DGAT1, DGAT2, LIPA, LIPC, LIPE, LIPF, LIPG, LPL, MGLL, MOGAT1, MOGAT2, MOGAT3,
MTTP, P4HB, PLB1, PNLIP, PNLIPRP1, PNLIPRP2, PNPLA3, PNPLA4, SLC27A1
